# inviable (part 2 of 7)

Organism: Candida albicans SC5314
Source: Candida Genome Database phenotype annotations
Aspect: observable

The inability to grow under standard growth conditions. For S. cerevisiae, this means that visible colonies are not formed from single cells on complete glucose medium (YPD) plates at 30 deg C under normal atmospheric conditions.

Genes whose perturbation gives this phenotype, continued:
- CAALFM_C205750WA: null, haploid, large-scale survey, synthetic complete medium (SDC), 30 deg PMID:30377286
- CAALFM_CR03960CA: null, haploid, large-scale survey, synthetic complete medium (SDC), 30 deg PMID:30377286
- CAALFM_C600690WA: null, haploid, large-scale survey, synthetic complete medium (SDC), 30 deg PMID:30377286
- POP4: null, haploid, large-scale survey, synthetic complete medium (SDC), 30 deg PMID:30377286; null, homozygous diploid, systematic mutation set, homozygous null mutant strain could not be recovered, suggesting that the gene is essential under th PMID:12524333
- CAALFM_C206530WA: null, haploid, large-scale survey, synthetic complete medium (SDC), 30 deg PMID:30377286
- CAALFM_CR03930CA: null, haploid, large-scale survey, synthetic complete medium (SDC), 30 deg PMID:30377286
- MLC1: null, haploid, large-scale survey, synthetic complete medium (SDC), 30 deg PMID:30377286
- MYO2: null, haploid, large-scale survey, synthetic complete medium (SDC), 30 deg PMID:30377286
- CAALFM_C103370WA: null, haploid, large-scale survey, synthetic complete medium (SDC), 30 deg PMID:30377286
- CAALFM_C404510WA (transcription factor TFIIIC subunit): null, haploid, large-scale survey, synthetic complete medium (SDC), 30 deg PMID:30377286
- UME6: null, homozygous diploid, systematic mutation set, homozygous null mutant strain could not be recovered, suggesting that the gene is essential under th PMID:15964282
- CAALFM_CR01080WA (uncharacterized protein): null, haploid, large-scale survey, synthetic complete medium (SDC), 30 deg PMID:30377286; null, homozygous diploid, systematic mutation set, homozygous null mutant strain could not be recovered, suggesting that the gene is essential under th PMID:12524333
- TUF1 (translation elongation factor Tu): null, haploid, large-scale survey, synthetic complete medium (SDC), 30 deg PMID:30377286
- CAALFM_C501540WA: repressible, homozygous diploid, large-scale survey, under repressive conditions PMID:34764269; null, haploid, large-scale survey, synthetic complete medium (SDC), 30 deg PMID:30377286
- MSL5: null, haploid, large-scale survey, synthetic complete medium (SDC), 30 deg PMID:30377286; repressible, heterozygous diploid, large-scale survey PMID:38980041
- RPP1: null, haploid, large-scale survey, synthetic complete medium (SDC), 30 deg PMID:30377286
- CAALFM_C703000CA: null, haploid, large-scale survey, synthetic complete medium (SDC), 30 deg PMID:30377286; repressible, homozygous diploid, large-scale survey, under repressive conditions PMID:34764269
- CAALFM_CR00230WA: null, haploid, large-scale survey, synthetic complete medium (SDC), 30 deg PMID:30377286
- CAALFM_C501530CA: null, haploid, large-scale survey, synthetic complete medium (SDC), 30 deg PMID:30377286
- RNA1: null, haploid, large-scale survey, synthetic complete medium (SDC), 30 deg PMID:30377286
- TFA1: null, haploid, large-scale survey, synthetic complete medium (SDC), 30 deg PMID:30377286
- RPS28B: null, haploid, large-scale survey, synthetic complete medium (SDC), 30 deg PMID:30377286; repressible, homozygous diploid, large-scale survey, under repressive conditions PMID:34764269
- KRE30: null, haploid, large-scale survey, synthetic complete medium (SDC), 30 deg PMID:30377286
- POL5: null, haploid, large-scale survey, synthetic complete medium (SDC), 30 deg PMID:30377286
- ADA2: null, haploid, large-scale survey, synthetic complete medium (SDC), 30 deg PMID:30377286
- CAALFM_C501610WA: null, haploid, large-scale survey, synthetic complete medium (SDC), 30 deg PMID:30377286
- CAALFM_C105270CA (mitochondrial 54S ribosomal protein mL67): null, haploid, large-scale survey, synthetic complete medium (SDC), 30 deg PMID:30377286
- CCT3: null, haploid, large-scale survey, synthetic complete medium (SDC), 30 deg PMID:30377286
- FRS2: null, haploid, large-scale survey, synthetic complete medium (SDC), 30 deg PMID:30377286
- RPA135: null, haploid, large-scale survey, synthetic complete medium (SDC), 30 deg PMID:30377286
- HEM4: null, haploid, large-scale survey, synthetic complete medium (SDC), 30 deg PMID:30377286
- SMB1: null, haploid, large-scale survey, synthetic complete medium (SDC), 30 deg PMID:30377286; repressible, heterozygous diploid, large-scale survey PMID:38980041; repressible, homozygous diploid, large-scale survey, under repressive conditions PMID:34764269
- BUD22 (Bud22p): null, haploid, large-scale survey, synthetic complete medium (SDC), 30 deg PMID:30377286
- DSE1: null, homozygous diploid, classical genetics, unable to obtain homozygous null mutants under the conditions used PMID:21760783
- CAALFM_C300100WA (mRNA splicing protein): null, haploid, large-scale survey, synthetic complete medium (SDC), 30 deg PMID:30377286
- RRS1: null, haploid, large-scale survey, synthetic complete medium (SDC), 30 deg PMID:30377286
- MLP1: null, haploid, large-scale survey, synthetic complete medium (SDC), 30 deg PMID:30377286
- PRP4: null, haploid, large-scale survey, synthetic complete medium (SDC), 30 deg PMID:30377286
- CAALFM_C600390WA (putative serine--tRNA ligase): null, haploid, large-scale survey, synthetic complete medium (SDC), 30 deg PMID:30377286
- CDC27: null, haploid, large-scale survey, synthetic complete medium (SDC), 30 deg PMID:30377286
- CAALFM_CR10630WA: null, haploid, large-scale survey, synthetic complete medium (SDC), 30 deg PMID:30377286
- CAALFM_C305160CA: null, haploid, large-scale survey, synthetic complete medium (SDC), 30 deg PMID:30377286
- ERG13: null, haploid, large-scale survey, synthetic complete medium (SDC), 30 deg PMID:30377286
- TAF4: null, haploid, large-scale survey, synthetic complete medium (SDC), 30 deg PMID:30377286
- NAN1 (Nan1p): null, haploid, large-scale survey, synthetic complete medium (SDC), 30 deg PMID:30377286
- SLS1: null, haploid, large-scale survey, synthetic complete medium (SDC), 30 deg PMID:30377286
- LTV1: null, haploid, large-scale survey, synthetic complete medium (SDC), 30 deg PMID:30377286
- MSK1: null, haploid, large-scale survey, synthetic complete medium (SDC), 30 deg PMID:30377286
- CAALFM_C210700CA: null, haploid, large-scale survey, synthetic complete medium (SDC), 30 deg PMID:30377286
- CAALFM_C602380WA: null, haploid, large-scale survey, synthetic complete medium (SDC), 30 deg PMID:30377286
- RPS21: null, haploid, large-scale survey, synthetic complete medium (SDC), 30 deg PMID:30377286
- PMT2: null, haploid, large-scale survey, synthetic complete medium (SDC), 30 deg PMID:30377286; null, homozygous diploid, classical genetics PMID:15659169
- CAALFM_C307390CA: null, haploid, large-scale survey, synthetic complete medium (SDC), 30 deg PMID:30377286
- CSE4: null, homozygous diploid, classical genetics PMID:12271118; null, haploid, large-scale survey, synthetic complete medium (SDC), 30 deg PMID:30377286
- PPH21: null, haploid, large-scale survey, synthetic complete medium (SDC), 30 deg PMID:30377286
- CAALFM_C111090CA: null, haploid, large-scale survey, synthetic complete medium (SDC), 30 deg PMID:30377286
- NTF2: null, haploid, large-scale survey, synthetic complete medium (SDC), 30 deg PMID:30377286
- CAALFM_C601050WA (tyrosine--tRNA ligase): null, haploid, large-scale survey, synthetic complete medium (SDC), 30 deg PMID:30377286
- CAALFM_C602470WA: null, haploid, large-scale survey, synthetic complete medium (SDC), 30 deg PMID:30377286
- CAALFM_C701000CA: null, haploid, large-scale survey, synthetic complete medium (SDC), 30 deg PMID:30377286
- PGA56: null, haploid, large-scale survey, synthetic complete medium (SDC), 30 deg PMID:30377286
- ABD1: null, haploid, large-scale survey, synthetic complete medium (SDC), 30 deg PMID:30377286
- CAALFM_C104180WA: null, haploid, large-scale survey, synthetic complete medium (SDC), 30 deg PMID:30377286
- CAALFM_CR09800CA: null, haploid, large-scale survey, synthetic complete medium (SDC), 30 deg PMID:30377286
- FAS1: null, haploid, large-scale survey, synthetic complete medium (SDC), 30 deg PMID:30377286; repressible, heterozygous diploid, large-scale survey PMID:37369212
- RPB8: null, haploid, large-scale survey, synthetic complete medium (SDC), 30 deg PMID:30377286
- CAALFM_C200590WA: null, haploid, large-scale survey, synthetic complete medium (SDC), 30 deg PMID:30377286
- CAALFM_C201490CA: null, haploid, large-scale survey, synthetic complete medium (SDC), 30 deg PMID:30377286
- CAALFM_C103540CA: null, haploid, large-scale survey, synthetic complete medium (SDC), 30 deg PMID:30377286
- CAALFM_C406160WA: null, haploid, large-scale survey, synthetic complete medium (SDC), 30 deg PMID:30377286
- RPL15A: null, haploid, large-scale survey, synthetic complete medium (SDC), 30 deg PMID:30377286; repressible, homozygous diploid, large-scale survey, under repressive conditions PMID:34764269
- EXO84: null, haploid, large-scale survey, synthetic complete medium (SDC), 30 deg PMID:30377286; repressible, heterozygous diploid, classical genetics, repressing conditions (on glucose) PMID:24501427
- CAALFM_C100450CA: null, haploid, large-scale survey, synthetic complete medium (SDC), 30 deg PMID:30377286
- CAALFM_C107260CA: null, haploid, large-scale survey, synthetic complete medium (SDC), 30 deg PMID:30377286
- ILV2: null, haploid, large-scale survey, synthetic complete medium (SDC), 30 deg PMID:30377286; repressible, homozygous diploid, large-scale survey, under repressive conditions PMID:34764269
- CAALFM_C406850CA: null, haploid, large-scale survey, synthetic complete medium (SDC), 30 deg PMID:30377286
- CAALFM_C501710CA (uncharacterized protein): null, haploid, large-scale survey, synthetic complete medium (SDC), 30 deg PMID:30377286
- SPE1: null, haploid, large-scale survey, synthetic complete medium (SDC), 30 deg PMID:30377286
- CAALFM_C102240WA: null, haploid, large-scale survey, synthetic complete medium (SDC), 30 deg PMID:30377286
- CAALFM_C603440WA: null, haploid, large-scale survey, synthetic complete medium (SDC), 30 deg PMID:30377286
- PRP3: null, haploid, large-scale survey, synthetic complete medium (SDC), 30 deg PMID:30377286
- BRN1: null, haploid, large-scale survey, synthetic complete medium (SDC), 30 deg PMID:30377286
- RPS27: repressible, homozygous diploid, large-scale survey, under repressive conditions PMID:34764269; null, haploid, large-scale survey, synthetic complete medium (SDC), 30 deg PMID:30377286
- SSO2: repressible, homozygous diploid, large-scale survey, under repressive conditions PMID:34764269; repressible, heterozygous diploid, classical genetics, repressing conditions (doxycycline), cells lose viability within 6 hr of repression PMID:24911595; null, haploid, large-scale survey, synthetic complete medium (SDC), 30 deg PMID:30377286
- ADK1: null, haploid, large-scale survey, synthetic complete medium (SDC), 30 deg PMID:30377286
- ILV5: null, haploid, large-scale survey, synthetic complete medium (SDC), 30 deg PMID:30377286
- PRP8: null, haploid, large-scale survey, synthetic complete medium (SDC), 30 deg PMID:30377286; repressible, heterozygous diploid, large-scale survey PMID:38980041
- RPN7: null, haploid, large-scale survey, synthetic complete medium (SDC), 30 deg PMID:30377286
- CAALFM_C200820WA: null, haploid, large-scale survey, synthetic complete medium (SDC), 30 deg PMID:30377286
- SRS1: null, homozygous diploid, classical genetics PMID:42013161; null, haploid, large-scale survey, synthetic complete medium (SDC), 30 deg PMID:30377286
- GEM1: null, haploid, large-scale survey, synthetic complete medium (SDC), 30 deg PMID:30377286
- CAALFM_C203890WA: null, haploid, large-scale survey, synthetic complete medium (SDC), 30 deg PMID:30377286; null, homozygous diploid, systematic mutation set, homozygous null mutant strain could not be recovered, suggesting that the gene is essential under th PMID:12524333
- RPL10: null, haploid, large-scale survey, synthetic complete medium (SDC), 30 deg PMID:30377286; repressible, homozygous diploid, large-scale survey, under repressive conditions PMID:34764269
- VMA7: null, haploid, large-scale survey, synthetic complete medium (SDC), 30 deg PMID:30377286
- CAALFM_C101530CA: null, haploid, large-scale survey, synthetic complete medium (SDC), 30 deg PMID:30377286; repressible, heterozygous diploid, classical genetics PMID:16607011; null, homozygous diploid, classical genetics, homozygous null mutant strain could not be recovered, suggesting that the gene is essential under th PMID:16607011
- VMA22: null, haploid, large-scale survey, synthetic complete medium (SDC), 30 deg PMID:30377286
- RPN12: null, haploid, large-scale survey, synthetic complete medium (SDC), 30 deg PMID:30377286
- CAALFM_C403730CA: null, haploid, large-scale survey, synthetic complete medium (SDC), 30 deg PMID:30377286
- YAF9: null, haploid, large-scale survey, synthetic complete medium (SDC), 30 deg PMID:30377286
- CAALFM_C602150CA: null, haploid, large-scale survey, synthetic complete medium (SDC), 30 deg PMID:30377286
- IMP4: null, haploid, large-scale survey, synthetic complete medium (SDC), 30 deg PMID:30377286
- SCL1 (proteasome core particle subunit alpha 1): null, haploid, large-scale survey, synthetic complete medium (SDC), 30 deg PMID:30377286
- CAALFM_C405650WA: null, haploid, large-scale survey, synthetic complete medium (SDC), 30 deg PMID:30377286
- CAALFM_C204570WA: null, haploid, large-scale survey, synthetic complete medium (SDC), 30 deg PMID:30377286
- RPL21A: repressible, homozygous diploid, large-scale survey, under repressive conditions PMID:34764269; null, haploid, large-scale survey, synthetic complete medium (SDC), 30 deg PMID:30377286
- CAALFM_C300380CA: null, haploid, large-scale survey, synthetic complete medium (SDC), 30 deg PMID:30377286
- PHA2: null, haploid, large-scale survey, synthetic complete medium (SDC), 30 deg PMID:30377286
- NUF2: null, haploid, large-scale survey, synthetic complete medium (SDC), 30 deg PMID:30377286
- RIB3: null, homozygous diploid, classical genetics, on media lacking riboflavin PMID:39404356; null, haploid, large-scale survey, synthetic complete medium (SDC), 30 deg PMID:30377286
- NSL1: null, haploid, large-scale survey, synthetic complete medium (SDC), 30 deg PMID:30377286
- CAALFM_C604240WA: null, haploid, large-scale survey, synthetic complete medium (SDC), 30 deg PMID:30377286
- QCE1: null, haploid, large-scale survey, synthetic complete medium (SDC), 30 deg PMID:30377286
- VRG4: null, homozygous diploid, classical genetics, homozygous null mutant strain could not be recovered, suggesting that the gene is essential under th PMID:11741841; null, haploid, large-scale survey, synthetic complete medium (SDC), 30 deg PMID:30377286
- CAALFM_C404390WA: null, haploid, large-scale survey, synthetic complete medium (SDC), 30 deg PMID:30377286
- MDH1: null, haploid, large-scale survey, synthetic complete medium (SDC), 30 deg PMID:30377286
- ALD5: null, haploid, large-scale survey, synthetic complete medium (SDC), 30 deg PMID:30377286
- GLE1: null, haploid, large-scale survey, synthetic complete medium (SDC), 30 deg PMID:30377286
- CAALFM_C700330CA: null, haploid, large-scale survey, synthetic complete medium (SDC), 30 deg PMID:30377286
- HEM3: repressible, heterozygous diploid, large-scale survey, one allele is deleted and the other is placed under repressible Tet promoter PMID:14507372; null, haploid, large-scale survey, synthetic complete medium (SDC), 30 deg PMID:30377286
- CAALFM_CR02420WA: null, haploid, large-scale survey, synthetic complete medium (SDC), 30 deg PMID:30377286
- KGD2: null, haploid, large-scale survey, synthetic complete medium (SDC), 30 deg PMID:30377286
- STH1: null, haploid, large-scale survey, synthetic complete medium (SDC), 30 deg PMID:30377286
- CAALFM_C113280CA: null, haploid, large-scale survey, synthetic complete medium (SDC), 30 deg PMID:30377286
- SES1: null, haploid, large-scale survey, synthetic complete medium (SDC), 30 deg PMID:30377286
- DDR48: null, homozygous diploid, classical genetics, homozygous null mutant strain could not be recovered, suggesting that the gene is essential under th PMID:18509269
- CAALFM_C702550CA: null, haploid, large-scale survey, synthetic complete medium (SDC), 30 deg PMID:30377286
- DAD4: repressible, homozygous diploid, large-scale survey, under repressive conditions PMID:34764269; null, haploid, large-scale survey, synthetic complete medium (SDC), 30 deg PMID:30377286
- CAALFM_C111880WA: null, haploid, large-scale survey, synthetic complete medium (SDC), 30 deg PMID:30377286
- SUR2: null, haploid, large-scale survey, synthetic complete medium (SDC), 30 deg PMID:30377286
- CAALFM_C201030WA: null, haploid, large-scale survey, synthetic complete medium (SDC), 30 deg PMID:30377286
- CAALFM_C400660WA: null, haploid, large-scale survey, synthetic complete medium (SDC), 30 deg PMID:30377286
- PRE10: repressible, homozygous diploid, large-scale survey, under repressive conditions PMID:34764269; null, haploid, large-scale survey, synthetic complete medium (SDC), 30 deg PMID:30377286
- TAP42: null, haploid, large-scale survey, synthetic complete medium (SDC), 30 deg PMID:30377286
- CAALFM_C206950CA: null, haploid, large-scale survey, synthetic complete medium (SDC), 30 deg PMID:30377286
- RPL20B: repressible, homozygous diploid, large-scale survey, under repressive conditions PMID:34764269; null, haploid, large-scale survey, synthetic complete medium (SDC), 30 deg PMID:30377286
- CAALFM_C407220CA: null, haploid, large-scale survey, synthetic complete medium (SDC), 30 deg PMID:30377286
- CAALFM_C603220WA: null, haploid, large-scale survey, synthetic complete medium (SDC), 30 deg PMID:30377286
- ORC3: null, haploid, large-scale survey, synthetic complete medium (SDC), 30 deg PMID:30377286
- MSS4: null, haploid, large-scale survey, synthetic complete medium (SDC), 30 deg PMID:30377286
- CAALFM_C209310CA (glutamyl-tRNA(Gln) amidotransferase subunit F): null, haploid, large-scale survey, synthetic complete medium (SDC), 30 deg PMID:30377286
- CAALFM_C302350WA (uncharacterized protein): null, haploid, large-scale survey, synthetic complete medium (SDC), 30 deg PMID:30377286
- RPG1A: null, haploid, large-scale survey, synthetic complete medium (SDC), 30 deg PMID:30377286
- RKI1 (ribose-5-phosphate isomerase): null, haploid, large-scale survey, synthetic complete medium (SDC), 30 deg PMID:30377286
- ALA1: null, haploid, large-scale survey, synthetic complete medium (SDC), 30 deg PMID:30377286
- CAALFM_C405820WA (uncharacterized protein): null, haploid, large-scale survey, synthetic complete medium (SDC), 30 deg PMID:30377286
- CAALFM_C701020CA: null, haploid, large-scale survey, synthetic complete medium (SDC), 30 deg PMID:30377286
- LSM5: null, haploid, large-scale survey, synthetic complete medium (SDC), 30 deg PMID:30377286
- RPL3 (60S ribosomal protein uL3): null, haploid, large-scale survey, synthetic complete medium (SDC), 30 deg PMID:30377286
- LSM4: null, haploid, large-scale survey, synthetic complete medium (SDC), 30 deg PMID:30377286
- TIM17: null, haploid, large-scale survey, synthetic complete medium (SDC), 30 deg PMID:30377286
- CAALFM_C406690CA: null, haploid, large-scale survey, synthetic complete medium (SDC), 30 deg PMID:30377286
- MTR10 (Mtr10p): null, haploid, large-scale survey, synthetic complete medium (SDC), 30 deg PMID:30377286
- SMD1: repressible, heterozygous diploid, large-scale survey PMID:38980041; null, haploid, large-scale survey, synthetic complete medium (SDC), 30 deg PMID:30377286
- RPL12: repressible, homozygous diploid, large-scale survey, under repressive conditions PMID:34764269; null, haploid, large-scale survey, synthetic complete medium (SDC), 30 deg PMID:30377286
- CAALFM_C114580CA: null, haploid, large-scale survey, synthetic complete medium (SDC), 30 deg PMID:30377286
- YBL053: null, haploid, large-scale survey, synthetic complete medium (SDC), 30 deg PMID:30377286
- ACB1: null, haploid, large-scale survey, synthetic complete medium (SDC), 30 deg PMID:30377286
- TUB2: null, haploid, large-scale survey, synthetic complete medium (SDC), 30 deg PMID:30377286
- VPH2: null, haploid, large-scale survey, synthetic complete medium (SDC), 30 deg PMID:30377286
- SUI2 (translation initiation factor eIF2 subunit alpha): null, haploid, large-scale survey, synthetic complete medium (SDC), 30 deg PMID:30377286
- EFT2 (elongation factor 2): repressible, heterozygous diploid, classical genetics PMID:10095118; null, haploid, large-scale survey, synthetic complete medium (SDC), 30 deg PMID:30377286; repressible, homozygous diploid, large-scale survey, under repressive conditions PMID:34764269
- CAALFM_C114080WA: null, haploid, large-scale survey, synthetic complete medium (SDC), 30 deg PMID:30377286
- CAALFM_C204120CA: null, haploid, large-scale survey, synthetic complete medium (SDC), 30 deg PMID:30377286
- CAALFM_CR03430WA: null, haploid, large-scale survey, synthetic complete medium (SDC), 30 deg PMID:30377286
- BIR1: null, haploid, large-scale survey, synthetic complete medium (SDC), 30 deg PMID:30377286
- MOB1: null, haploid, large-scale survey, synthetic complete medium (SDC), 30 deg PMID:30377286
- CCA1: null, haploid, large-scale survey, synthetic complete medium (SDC), 30 deg PMID:30377286
- CAALFM_C300830CA: null, haploid, large-scale survey, synthetic complete medium (SDC), 30 deg PMID:30377286
- ADE17: null, haploid, large-scale survey, synthetic complete medium (SDC), 30 deg PMID:30377286
- YME1 (i-AAA protease): null, haploid, large-scale survey, synthetic complete medium (SDC), 30 deg PMID:30377286
- SEC6: null, haploid, large-scale survey, synthetic complete medium (SDC), 30 deg PMID:30377286
- ALG7 (UDP-N-acetylglucosamine--dolichyl-phosphate N-acetylglucosaminephosphotransferase): null, haploid, large-scale survey, synthetic complete medium (SDC), 30 deg PMID:30377286
- CAALFM_C200220CA: null, haploid, large-scale survey, synthetic complete medium (SDC), 30 deg PMID:30377286
- CAALFM_CR02770CA: null, haploid, large-scale survey, synthetic complete medium (SDC), 30 deg PMID:30377286
- CAALFM_C303840CA: null, haploid, large-scale survey, synthetic complete medium (SDC), 30 deg PMID:30377286
- SCW11: null, homozygous diploid, classical genetics, homozygous null mutant strain could not be recovered, suggesting that the gene is essential under th PMID:17873081
- ATP2: null, haploid, large-scale survey, synthetic complete medium (SDC), 30 deg PMID:30377286
- CAALFM_C703050WA (enoyl-CoA hydratase): null, haploid, large-scale survey, synthetic complete medium (SDC), 30 deg PMID:30377286
- RSR1: null, haploid, large-scale survey, synthetic complete medium (SDC), 30 deg PMID:30377286
- ECS3: null, haploid, large-scale survey, synthetic complete medium (SDC), 30 deg PMID:30377286
- TPS2: null, haploid, large-scale survey, synthetic complete medium (SDC), 30 deg PMID:30377286
- TAF5: null, haploid, large-scale survey, synthetic complete medium (SDC), 30 deg PMID:30377286
- GSG1: null, haploid, large-scale survey, synthetic complete medium (SDC), 30 deg PMID:30377286
- NIP1: null, haploid, large-scale survey, synthetic complete medium (SDC), 30 deg PMID:30377286
- RPS15: null, haploid, large-scale survey, synthetic complete medium (SDC), 30 deg PMID:30377286; repressible, homozygous diploid, large-scale survey, under repressive conditions PMID:34764269
- AEP1: null, haploid, large-scale survey, synthetic complete medium (SDC), 30 deg PMID:30377286
- CAALFM_C110880WA: null, haploid, large-scale survey, synthetic complete medium (SDC), 30 deg PMID:30377286
- UTP8: null, haploid, large-scale survey, synthetic complete medium (SDC), 30 deg PMID:30377286
- TAF9: null, haploid, large-scale survey, synthetic complete medium (SDC), 30 deg PMID:30377286
- CAALFM_C305950WA: null, haploid, large-scale survey, synthetic complete medium (SDC), 30 deg PMID:30377286
- COX6: null, haploid, large-scale survey, synthetic complete medium (SDC), 30 deg PMID:30377286
- SEC4: repressible, heterozygous diploid, large-scale survey, one allele is deleted and the other is placed under repressible Tet promoter PMID:14507372; null, haploid, large-scale survey, synthetic complete medium (SDC), 30 deg PMID:30377286; null, homozygous diploid, classical genetics, homozygous null mutant strain could not be recovered, suggesting that the gene is essential under th PMID:10572126
- ABG1: null, homozygous diploid, classical genetics, homozygous null mutant strain could not be recovered, suggesting that the gene is essential under th PMID:15947201; repressible, heterozygous diploid, classical genetics PMID:15947201
- HTA3: null, haploid, large-scale survey, synthetic complete medium (SDC), 30 deg PMID:30377286
- CAALFM_C112680WA: null, haploid, large-scale survey, synthetic complete medium (SDC), 30 deg PMID:30377286
- RRN3: null, haploid, large-scale survey, synthetic complete medium (SDC), 30 deg PMID:30377286
- NHP2: null, haploid, large-scale survey, synthetic complete medium (SDC), 30 deg PMID:30377286
- CAALFM_C205410WA: null, haploid, large-scale survey, synthetic complete medium (SDC), 30 deg PMID:30377286
- RPL28: null, haploid, large-scale survey, synthetic complete medium (SDC), 30 deg PMID:30377286
- MTQ2: null, haploid, large-scale survey, synthetic complete medium (SDC), 30 deg PMID:30377286
- YAH1: null, haploid, large-scale survey, synthetic complete medium (SDC), 30 deg PMID:30377286
- TPM2: null, haploid, large-scale survey, synthetic complete medium (SDC), 30 deg PMID:30377286
- CMD1: null, haploid, large-scale survey, synthetic complete medium (SDC), 30 deg PMID:30377286; repressible, homozygous diploid, large-scale survey, under repressive conditions PMID:34764269
- CAALFM_C300530CA: null, haploid, large-scale survey, synthetic complete medium (SDC), 30 deg PMID:30377286
- TIM54: null, haploid, large-scale survey, synthetic complete medium (SDC), 30 deg PMID:30377286
- SEC9: null, haploid, large-scale survey, synthetic complete medium (SDC), 30 deg PMID:30377286; repressible, heterozygous diploid, classical genetics, repressing conditions (doxycycline), cells lose viability within 6 hr of repression PMID:24911595
- CAALFM_C200410CA (ATP-dependent RNA helicase): null, haploid, large-scale survey, synthetic complete medium (SDC), 30 deg PMID:30377286
- CAALFM_C106970CA: null, haploid, large-scale survey, synthetic complete medium (SDC), 30 deg PMID:30377286
- CAALFM_C304230WA: null, haploid, large-scale survey, synthetic complete medium (SDC), 30 deg PMID:30377286
- CAALFM_CR05700CA: null, haploid, large-scale survey, synthetic complete medium (SDC), 30 deg PMID:30377286
- CAALFM_C110910CA (uncharacterized protein): null, haploid, large-scale survey, synthetic complete medium (SDC), 30 deg PMID:30377286
- PSF1: null, haploid, large-scale survey, synthetic complete medium (SDC), 30 deg PMID:30377286
- YDJ1: null, haploid, large-scale survey, synthetic complete medium (SDC), 30 deg PMID:30377286
- CAALFM_CR04280CA: null, haploid, large-scale survey, synthetic complete medium (SDC), 30 deg PMID:30377286
- RPB2: null, haploid, large-scale survey, synthetic complete medium (SDC), 30 deg PMID:30377286
- PET100: null, haploid, large-scale survey, synthetic complete medium (SDC), 30 deg PMID:30377286
- SEC26: null, haploid, large-scale survey, synthetic complete medium (SDC), 30 deg PMID:30377286
- DFR1: null, haploid, large-scale survey, synthetic complete medium (SDC), 30 deg PMID:30377286; repressible, homozygous diploid, classical genetics, repressible conditions (+doxycycline) PMID:32581079
- CAALFM_CR03350CA: null, haploid, large-scale survey, synthetic complete medium (SDC), 30 deg PMID:30377286
- MRPL37: null, haploid, large-scale survey, synthetic complete medium (SDC), 30 deg PMID:30377286
- SRP54 (RNA-binding signal recognition particle subunit): null, haploid, large-scale survey, synthetic complete medium (SDC), 30 deg PMID:30377286
- REI1: null, haploid, large-scale survey, synthetic complete medium (SDC), 30 deg PMID:30377286
- RPL82: null, haploid, large-scale survey, synthetic complete medium (SDC), 30 deg PMID:30377286
- CAALFM_C205670CA: null, haploid, large-scale survey, synthetic complete medium (SDC), 30 deg PMID:30377286
- CAALFM_C405330CA: null, haploid, large-scale survey, synthetic complete medium (SDC), 30 deg PMID:30377286
- CAALFM_C112660WA: null, haploid, large-scale survey, synthetic complete medium (SDC), 30 deg PMID:30377286
- CAALFM_C600270WA: null, haploid, large-scale survey, synthetic complete medium (SDC), 30 deg PMID:30377286
- TSA1: null, homozygous diploid, classical genetics PMID:18791036
- CAALFM_C109440WA: null, haploid, large-scale survey, synthetic complete medium (SDC), 30 deg PMID:30377286
- MRPL33: null, haploid, large-scale survey, synthetic complete medium (SDC), 30 deg PMID:30377286
- CAALFM_C401910WA: null, haploid, large-scale survey, synthetic complete medium (SDC), 30 deg PMID:30377286
- CAALFM_C405340WA: null, haploid, large-scale survey, synthetic complete medium (SDC), 30 deg PMID:30377286
- GPI13: null, haploid, large-scale survey, synthetic complete medium (SDC), 30 deg PMID:30377286
- CAALFM_C105230WA: null, haploid, large-scale survey, synthetic complete medium (SDC), 30 deg PMID:30377286
- ISU1 (iron-binding protein): null, haploid, large-scale survey, synthetic complete medium (SDC), 30 deg PMID:30377286
- SPC72: null, haploid, large-scale survey, synthetic complete medium (SDC), 30 deg PMID:30377286
- CAALFM_CR02630CA: null, haploid, large-scale survey, synthetic complete medium (SDC), 30 deg PMID:30377286
- RPL6: null, haploid, large-scale survey, synthetic complete medium (SDC), 30 deg PMID:30377286; repressible, homozygous diploid, large-scale survey, under repressive conditions PMID:34764269
- MOB2: null, haploid, large-scale survey, synthetic complete medium (SDC), 30 deg PMID:30377286
- PMA1: null, haploid, large-scale survey, synthetic complete medium (SDC), 30 deg PMID:30377286
- CAALFM_C102510WA: null, haploid, large-scale survey, synthetic complete medium (SDC), 30 deg PMID:30377286
- COB: null, homozygous diploid, classical genetics PMID:36923588
- RSM22: null, haploid, large-scale survey, synthetic complete medium (SDC), 30 deg PMID:30377286
- CAALFM_C108630WA: null, haploid, large-scale survey, synthetic complete medium (SDC), 30 deg PMID:30377286
- GCV3: null, haploid, large-scale survey, synthetic complete medium (SDC), 30 deg PMID:30377286
- MRT4: null, haploid, large-scale survey, synthetic complete medium (SDC), 30 deg PMID:30377286
- CAALFM_C505130CA (putative dephospho-CoA kinase): null, homozygous diploid, systematic mutation set, homozygous null mutant strain could not be recovered, suggesting that the gene is essential under th PMID:12524333; null, haploid, large-scale survey, synthetic complete medium (SDC), 30 deg PMID:30377286

Identifier: APO:0000112
Parent terms: is a essentiality
